SIX5 (SIX homeobox 5)
Homo sapiens, ChEA3 tissue library, retina

Content: genes co-expressed with the factor in samples of this tissue

Co-expressed genes (300):
HOMER3, RAB34, PIGT, UNC45A, CNOT12, NME4, PRKCSH, LMF2, UNC93B1, MGAT4B, BCAR1, TMEM102, AKT1S1, DDOST, SDF4, CCDC61, HDAC10, INPPL1, MVB12A, AGRN, KIF1C, AGPAT2, ERBB2, SLC25A1, BCAT2,
SUMF2, TM9SF1, MAN1B1, SLC12A4, SLC39A1, SH3GL1, DNASE1L1, RNPEPL1, EPHB4, NADK, ELOVL1, ZNF512B, COASY, MOGS, PTPA, BCL9L, CIB1, TKT, TRAF7, CYB5R3, SLC38A10, EPS8L2, CAPN1, GGN, CCDC102A,
LRP10, TSPO, MBD3, PNKP, TNS3, GBA1, CRAT, TBC1D9B, TMED9, KIAA2013, ACSF2, IL17RC, TRADD, ORAI3, ARAP1, SYDE1, BCL2L12, SEPTIN9, MAN2B1, CHST14, PHLDB3, PLEC, ABCC1, JOSD2, RELA,
TMEM161A, ZGPAT, SYMPK, SF3A2, ABL1, PTPN1, FZD2, SLC10A3, BCKDK, MPG, SURF4, SLC25A39, COMT, CENPB, RNPEP, ZNF579, LMAN2, RPLP1, GRN, DAP, ERCC2, PGLS, MAP3K11, PHF23, LAMB2,
PRKD2, GNB2, APEX2, PSMB8, SHB, SLC67A1, STX10, BAK1, NCKAP5L, PIEZO1, B3GNT9, SLC38A12, BABAM1, RAVER1, EFNA4, SYNGR2, NECTIN2, CDC42EP1, EMD, GPX1, FGD1, FAM174C, POLR2E, TMEM256-PLSCR3, CNN2,
RITA1, RFXANK, ABHD17A, TRIP6, PLOD1, FAM234A, POFUT2, TSPAN4, MARVELD1, CASTOR1, POLDIP2, PIGQ, TRMT2A, TTYH3, TLCD1, CELSR1, TMUB1, SEC13, FPGS, APRT, GFUS, FKBP10, MVP, PSMB10, IFI35,
ANXA11, GMEB2, TGFB1, TMCO4, SPATA12, PNPLA6, DNM2, CTDSP1, PTBP1, SHKBP1, SLC35B2, SSH3, TNFRSF1A, STRN4, ARFGAP1, CTB-50L17.10, SLC16A13, KCNJ5-AS1, INF2, NEK6, CORO1B, SLC39A13, TEN1, SEMA3C, MSRB1,
CSNK1D, SLC35A2, NHSL3, YIPF2, TRABD, SLC2A4RG, ZNF628, ALDH1A3, BORCS8-MEF2B, PTTG1IP, HMG20B, CSNK1G2, SLC39A7, RAB5C, FZD6, XYLT2, IQSEC2, GIPC1, SELENON, EFEMP2, ZDHHC8, CMTM3, PLPPR2, ARSA, NAGS,
TP53I3, PLXNB2, HDAC7, PCNX3, AP5B1, ZNF837, STX4, CERCAM, ICAM3, CHPF2, TLCD3A, NUCB1, TP53I13, CRTAP, EHD1, MCIDAS, ADAM15, RNF224, PES1, CANT1, IRF3, VKORC1, PGAP6, SKI, SERTAD3,
PPIB, KIF7, CHTF8, GIT1, SLC52A2, MOV10, SKIC2, TMEM250, GALK1, P4HB, TMEM214, HPS1, ZNF581, PRPF31, TOR4A, LZTS2, ATG2A, DAG1, MBOAT7, TST, SNAPC2, SCAMP2, SCRN2, DGKQ, GSDMD,
CHMP1A, TMEM115, ARHGDIA, MED15, LTBP4, TRPC4AP, NACC1, CERS2, ARPC4, TSEN34, APEH, IPO4, MEN1, RWDD2B, ARHGEF1, FUCA2, CYFIP1, MROH1, AGTRAP, RP4-669L17.8, SLC75A1, SLC35C1, CPTP, RPS2, CAPNS1,
DPAGT1, SIRT6, TMED1, DAPK3, EXT2, POFUT1, SMAD3, DECR2, NUDT22, TBC1D2B, TRIM28, MCU, GLIS2, SF3B4, CC2D1B, PPM1M, SLC35E4, ISOC2, RHBDF2, RGS19, MAGT1, PARP3, SMARCD2, CMC4, C1RL
